# anterior midgut primordium (part 1 of 4)

Organism: Drosophila melanogaster
Source: Alliance of Genome Resources curated wild-type expression

The primordium that will develop into the anterior midgut of both larva and adult. This forms during stage 8 when anterior endoderm cells, which have invaginated at the anterior end of the ventral furrow, divide and undergo an epithelial-to-mesenchymal transition. During stage 9, its cells divide a second time. During stage 10, the primordium attaches to the internal end of the stomodeum and spreads posteriorly with the stomodeal invagination, splitting into two lobes extending on either side of the yolk sac. A separate group of cells fuse with this primordium during stage 11. These cells delaminate from the stomodeum, becoming mesenchymal and mingling with the existing cells of the primordium. Fate mapping suggests that these cells will form the anterior-most part of the midgut, including the gastric caeca (Technau and Campos-Ortega, 1985). Adult midgut progenitors separate from the primordium during late stage 11 and stage 12. The remaining cells reorganize to become epithelial plates which then begin to fuse with the posterior midgut primordium during stage 12, forming the fused midgut primordium.

Genes expressed here (1175):
- l(3)07882: (embryonic stage 12, RNA in situ); (embryonic stage 11, RNA in situ)
- Trl: (embryonic stage 11, RNA in situ); (embryonic stage 12, RNA in situ)
- Nadk2: (embryonic stage 12, RNA in situ); (embryonic stage 11, RNA in situ)
- Alh: (embryonic stage 12, RNA in situ); (embryonic stage 11, RNA in situ)
- CG9143: (embryonic stage 11, RNA in situ); (embryonic stage 12, RNA in situ)
- SrpRalpha (Signal recognition particle receptor alpha): (embryonic stage 12, RNA in situ); (embryonic stage 11, RNA in situ)
- Glg1: (embryonic stage 12, RNA in situ); (embryonic stage 11, RNA in situ)
- Myc: (extended germ band stage, RNA in situ) PMID:8929412; (embryonic stage 11, RNA in situ); 1 more
- grau: (embryonic stage 12, RNA in situ); (embryonic stage 11, RNA in situ)
- Gdh: (dorsal closure stage, immunohistochemistry) PMID:10992165; (embryonic stage 15, immunohistochemistry) PMID:10992165; 12 more
- Mtl: (embryonic stage 12, RNA in situ); (embryonic stage 11, RNA in situ)
- CG4199: (embryonic stage 11, RNA in situ); (embryonic stage 12, RNA in situ)
- Lis-1: (embryonic stage 12, RNA in situ); (embryonic stage 11, RNA in situ)
- CG4553: (embryonic stage 12, RNA in situ); (embryonic stage 11, RNA in situ)
- wcd: (embryonic stage 11, RNA in situ); (embryonic stage 12, RNA in situ)
- eIF2γ: (embryonic stage 12, RNA in situ); (embryonic stage 11, RNA in situ)
- Srp19 (Signal recognition particle 19): (embryonic stage 12, RNA in situ); (embryonic stage 11, RNA in situ)
- RpL3: (embryonic stage 12, RNA in situ); (embryonic stage 11, RNA in situ)
- Fkbp59: (embryonic stage 11, RNA in situ); (embryonic stage 12, RNA in situ)
- IntS4: (embryonic stage 11, RNA in situ); (embryonic stage 12, RNA in situ)
- SLIRP1: (embryonic stage 11, RNA in situ); (embryonic stage 12, RNA in situ)
- mRpL39: (embryonic stage 12, RNA in situ); (embryonic stage 11, RNA in situ)
- RFeSP: (embryonic stage 12, RNA in situ); (embryonic stage 11, RNA in situ)
- FoxK: (embryonic stage 11, RNA in situ); (embryonic stage 12, RNA in situ)
- CG13049: (embryonic stage 12, RNA in situ); (embryonic stage 11, RNA in situ)
- Cpr: (embryonic stage 12, RNA in situ); (embryonic stage 11, RNA in situ)
- ArgRS: (embryonic stage 12, RNA in situ); (embryonic stage 11, RNA in situ)
- CG32264 (uncharacterized protein): (embryonic stage 12, RNA in situ); (embryonic stage 11, RNA in situ)
- Syb: (embryonic stage 13, RNA in situ) PMID:8406010
- Kdsr: (embryonic stage 12, RNA in situ); (embryonic stage 11, RNA in situ)
- TM9SF2: (embryonic stage 11, RNA in situ); (embryonic stage 12, RNA in situ)
- ND-23 (NADH dehydrogenase (ubiquinone) 23 kDa subunit): (embryonic stage 12, RNA in situ); (embryonic stage 11, RNA in situ)
- Dnz1: (embryonic stage 11, RNA in situ); (embryonic stage 12, RNA in situ)
- Tif-IA: (embryonic stage 12, RNA in situ); (embryonic stage 11, RNA in situ)
- TBC1D23 (TBC1 domain family member 23): (embryonic stage 11, RNA in situ); (embryonic stage 12, RNA in situ)
- ND-20: (embryonic stage 11, RNA in situ); (embryonic stage 12, RNA in situ)
- Snp: (embryonic stage 12, RNA in situ); (embryonic stage 11, RNA in situ)
- Cchl: (embryonic stage 12, RNA in situ); (embryonic stage 11, RNA in situ)
- Mulk: (embryonic stage 12, RNA in situ); (embryonic stage 11, RNA in situ)
- CG4565: (embryonic stage 12, RNA in situ); (embryonic stage 11, RNA in situ)
- Usp5: (embryonic stage 12, RNA in situ); (embryonic stage 11, RNA in situ)
- CG11007: (embryonic stage 11, RNA in situ); (embryonic stage 12, RNA in situ)
- CG3927 (uncharacterized protein): (embryonic stage 11, RNA in situ); (embryonic stage 12, RNA in situ)
- ND-39: (embryonic stage 11, RNA in situ); (embryonic stage 12, RNA in situ)
- Bap60: (embryonic stage 12, RNA in situ); (embryonic stage 11, RNA in situ)
- Noc2 (Nucleolar complex protein 2): (embryonic stage 12, RNA in situ); (embryonic stage 11, RNA in situ)
- CG3529: (embryonic stage 11, RNA in situ); (embryonic stage 12, RNA in situ)
- mew: (embryonic stage 12, RNA in situ); (embryonic stage 11, RNA in situ)
- mRpL51: (embryonic stage 11, RNA in situ); (embryonic stage 12, RNA in situ)
- Taf10b: (embryonic stage 9, immunohistochemistry) PMID:10669741
- Myo31DF: (embryonic stage 12, RNA in situ); (embryonic stage 11, RNA in situ)
- NKAIN: (embryonic stage 11, RNA in situ); (embryonic stage 12, RNA in situ)
- CG42497: (embryonic stage 11, RNA in situ); (embryonic stage 12, RNA in situ)
- Trm7-32: (embryonic stage 11, RNA in situ); (embryonic stage 12, RNA in situ)
- SKIP: (embryonic stage 11, RNA in situ); (embryonic stage 12, RNA in situ)
- TBPH: (embryonic stage 12, RNA in situ); (embryonic stage 11, RNA in situ)
- kdn: (embryonic stage 12, RNA in situ); (embryonic stage 11, RNA in situ)
- ifc: (embryonic stage 12, RNA in situ); (embryonic stage 11, RNA in situ)
- CG1273: (embryonic stage 12, RNA in situ); (embryonic stage 11, RNA in situ)
- CG7227: (embryonic stage 11, RNA in situ); (embryonic stage 12, RNA in situ)
- GATAe: (embryonic stage 11, RNA in situ); (embryonic stage 12, RNA in situ)
- CG6937: (embryonic stage 12, RNA in situ); (embryonic stage 11, RNA in situ)
- dve: (embryonic stage 9, RNA in situ) PMID:10349623; (embryonic stage 16, immunohistochemistry) PMID:9732270; 19 more
- MFS3: (embryonic stage 11, RNA in situ); (embryonic stage 12, RNA in situ)
- Ugt37D1: (embryonic stage 11, RNA in situ); (embryonic stage 12, RNA in situ)
- UQCR-C2: (embryonic stage 11, RNA in situ); (embryonic stage 12, RNA in situ)
- ND-ASHI: (embryonic stage 11, RNA in situ); (embryonic stage 12, RNA in situ)
- boi: (embryonic stage 12, RNA in situ); (embryonic stage 11, RNA in situ)
- homer: (embryonic stage 11, RNA in situ); (embryonic stage 12, RNA in situ)
- CG10979: (embryonic stage 12, RNA in situ); (embryonic stage 11, RNA in situ)
- Sas10: (embryonic stage 12, RNA in situ); (embryonic stage 11, RNA in situ)
- CG4619: (embryonic stage 12, RNA in situ); (embryonic stage 11, RNA in situ)
- Ufc1: (embryonic stage 11, RNA in situ); (embryonic stage 12, RNA in situ)
- papi: (embryonic stage 12, RNA in situ); (embryonic stage 11, RNA in situ)
- Rpt6: (embryonic stage 13, RNA in situ) PMID:9738875
- Taz: (embryonic stage 11, RNA in situ); (embryonic stage 12, RNA in situ)
- CG17781: (embryonic stage 12, RNA in situ); (embryonic stage 11, RNA in situ)
- Nup54 (Nucleoporin 54kD): (embryonic stage 11, RNA in situ); (embryonic stage 12, RNA in situ)
- Cox10: (embryonic stage 12, RNA in situ); (embryonic stage 11, RNA in situ)
- mtSSB: (embryonic stage 12, RNA in situ) PMID:10788480; (embryonic stage, RNA in situ) PMID:10788480
- CG6695: (embryonic stage 12, RNA in situ); (embryonic stage 11, RNA in situ)
- CG7044: (embryonic stage 12, RNA in situ); (embryonic stage 11, RNA in situ)
- CG5567: (embryonic stage 12, RNA in situ); (embryonic stage 11, RNA in situ)
- Hsp83: (embryonic stage 11, RNA in situ); (embryonic stage 12, RNA in situ)
- Galphaq (G protein alpha subunit q): (embryonic stage 11, RNA in situ); (embryonic stage 12, RNA in situ)
- Smyd5: (embryonic stage 12, RNA in situ); (embryonic stage 11, RNA in situ)
- CG10660: (embryonic stage 12, RNA in situ); (embryonic stage 11, RNA in situ)
- CSN6: (embryonic stage 11, RNA in situ); (embryonic stage 12, RNA in situ)
- CG8366: (embryonic stage 11, RNA in situ); (embryonic stage 12, RNA in situ)
- Tom40: (embryonic stage 12, RNA in situ); (embryonic stage 11, RNA in situ)
- TfIIA-S: (embryonic stage 11, RNA in situ); (embryonic stage 12, RNA in situ)
- CG9515: (embryonic stage 12, RNA in situ); (embryonic stage 11, RNA in situ)
- Pdhb: (embryonic stage 12, RNA in situ); (embryonic stage 11, RNA in situ)
- CG3808: (embryonic stage 12, RNA in situ); (embryonic stage 11, RNA in situ)
- Cth: (embryonic stage 12, RNA in situ); (embryonic stage 11, RNA in situ)
- Epp: (embryonic stage 12, RNA in situ); (embryonic stage 11, RNA in situ)
- Pitslre: (embryonic stage 12, RNA in situ); (embryonic stage 11, RNA in situ)
- CG8545: (embryonic stage 11, RNA in situ); (embryonic stage 12, RNA in situ)
- mbc: (embryonic stage 11, RNA in situ); (embryonic stage 12, RNA in situ)
- mRpL9: (embryonic stage 11, RNA in situ); (embryonic stage 12, RNA in situ)
- CCT6: (embryonic stage 11, RNA in situ); (embryonic stage 12, RNA in situ)
- Ogdh: (embryonic stage 12, RNA in situ); (embryonic stage 11, RNA in situ)
- CG9300: (embryonic stage 12, RNA in situ); (embryonic stage 11, RNA in situ)
- CG30349: (embryonic stage 11, RNA in situ); (embryonic stage 12, RNA in situ)
- Grip: (embryonic stage 11, RNA in situ); (embryonic stage 12, RNA in situ)
- Pdcd4: (embryonic stage 12, RNA in situ); (embryonic stage 11, RNA in situ)
- Sar1 (Secretion-associated Ras-related 1): (embryonic stage 11, RNA in situ); (embryonic stage 12, RNA in situ)
- SCOT: (embryonic stage 12, RNA in situ); (embryonic stage 11, RNA in situ)
- bwa: (embryonic stage 11, RNA in situ); (embryonic stage 12, RNA in situ)
- Tm1: (embryonic stage 9, in situ reporter) PMID:7958428; (embryonic stage 14, RNA in situ) PMID:7958428; 26 more
- Bdp1: (embryonic stage 11, RNA in situ); (embryonic stage 12, RNA in situ)
- Tfb5: (embryonic stage 11, RNA in situ); (embryonic stage 12, RNA in situ)
- yem: (embryonic stage 12, RNA in situ); (embryonic stage 11, RNA in situ)
- mRpL23: (embryonic stage 12, RNA in situ); (embryonic stage 11, RNA in situ)
- CG6465: (embryonic stage 11, RNA in situ); (embryonic stage 12, RNA in situ)
- P32: (embryonic stage 12, RNA in situ); (embryonic stage 11, RNA in situ)
- CG10214: (embryonic stage 12, RNA in situ); (embryonic stage 11, RNA in situ)
- AP-2alpha (Adaptor Protein complex 2, alpha subunit): (embryonic stage 11, immunohistochemistry) PMID:9285813; (embryonic stage 8, immunohistochemistry) PMID:9285813; 4 more
- Ns2: (embryonic stage 12, RNA in situ); (embryonic stage 11, RNA in situ)
- CG32669: (embryonic stage 11, RNA in situ); (embryonic stage 12, RNA in situ)
- CG5819: (embryonic stage 12, RNA in situ); (embryonic stage 11, RNA in situ)
- row: (embryonic stage 12, RNA in situ); (embryonic stage 11, RNA in situ)
- CG46280 (uncharacterized protein): (embryonic stage 12, RNA in situ); (embryonic stage 11, RNA in situ)
- Keap1: (embryonic stage 11, RNA in situ); (embryonic stage 12, RNA in situ)
- nero: (embryonic stage 11, RNA in situ); (embryonic stage 12, RNA in situ)
- UQCR-C1 (Ubiquinol-cytochrome c reductase core protein 1): (embryonic stage 12, RNA in situ); (embryonic stage 11, RNA in situ)
- GstO2: (embryonic stage 11, RNA in situ); (embryonic stage 12, RNA in situ)
- Rif1: (embryonic stage 12, RNA in situ); (embryonic stage 11, RNA in situ)
- ldbr: (embryonic stage 12, RNA in situ); (embryonic stage 11, RNA in situ)
- dnk: (embryonic stage 12, RNA in situ); (embryonic stage 11, RNA in situ)
- vig: (embryonic stage 11, RNA in situ); (embryonic stage 12, RNA in situ)
- l(2)05287: (embryonic stage 12, RNA in situ); (embryonic stage 11, RNA in situ)
- Lon (Lon protease): (embryonic stage 11, RNA in situ); (embryonic stage 12, RNA in situ)
- RnpS1: (embryonic stage 12, RNA in situ); (embryonic stage 11, RNA in situ)
- Rpn9: (embryonic stage 11, RNA in situ); (embryonic stage 12, RNA in situ)
- GlyRS: (embryonic stage 11, RNA in situ); (embryonic stage 12, RNA in situ)
- CG3008: (embryonic stage 12, RNA in situ); (embryonic stage 11, RNA in situ)
- dbe: (embryonic stage 12, RNA in situ); (embryonic stage 11, RNA in situ)
- ctp: (embryonic stage 11, RNA in situ); (embryonic stage 12, RNA in situ)
- Nopp140: (embryonic stage 12, RNA in situ); (embryonic stage 11, RNA in situ)
- mRpS30: (embryonic stage 12, RNA in situ); (embryonic stage 11, RNA in situ)
- ND-24: (embryonic stage 12, RNA in situ); (embryonic stage 11, RNA in situ)
- CG18273: (embryonic stage 11, RNA in situ); (embryonic stage 12, RNA in situ)
- beta-Man: (embryonic stage 11, RNA in situ); (embryonic stage 12, RNA in situ)
- emc: (embryonic stage 7, RNA in situ) PMID:7956831
- CG42724 (uncharacterized protein): (embryonic stage 11, RNA in situ); (embryonic stage 12, RNA in situ)
- CG3156: (embryonic stage 11, RNA in situ); (embryonic stage 12, RNA in situ)
- Cdep: (embryonic stage 12, RNA in situ); (embryonic stage 11, RNA in situ)
- YME1L: (embryonic stage 11, RNA in situ); (embryonic stage 12, RNA in situ)
- Sod3: (embryonic stage 12, RNA in situ); (embryonic stage 11, RNA in situ)
- Sec6: (embryonic stage 11, RNA in situ); (embryonic stage 12, RNA in situ)
- mask: (embryonic stage 12, RNA in situ); (embryonic stage 11, RNA in situ)
- mRpS31: (embryonic stage 12, RNA in situ); (embryonic stage 11, RNA in situ)
- Ama: (embryonic stage 12, RNA in situ); (embryonic stage 11, RNA in situ)
- CG8646 (uncharacterized protein): (embryonic stage 12, RNA in situ); (embryonic stage 11, RNA in situ)
- p47: (embryonic stage 12, RNA in situ); (embryonic stage 11, RNA in situ)
- Stt3B: (embryonic stage 11, RNA in situ); (embryonic stage 12, RNA in situ)
- Ahcy: (embryonic stage 12, RNA in situ); (embryonic stage 11, RNA in situ)
- lqfR: (embryonic stage 12, RNA in situ); (embryonic stage 11, RNA in situ)
- eIF3e: (embryonic stage 12, RNA in situ); (embryonic stage 11, RNA in situ)
- CG1344 (uncharacterized protein): (embryonic stage 11, RNA in situ); (embryonic stage 12, RNA in situ)
- aux: (embryonic stage 12, RNA in situ); (embryonic stage 11, RNA in situ)
- CG6345 (uncharacterized protein): (embryonic stage 12, RNA in situ); (embryonic stage 11, RNA in situ)
- bbg: (embryonic stage 11, immunohistochemistry) PMID:16423565; (embryonic stage 12, RNA in situ) PMID:16423565; 8 more
- Cdc6: (embryonic stage 11, RNA in situ); (embryonic stage 12, RNA in situ)
- Roe1: (embryonic stage 12, RNA in situ); (embryonic stage 11, RNA in situ)
- CanB2: (embryonic stage 12, RNA in situ); (embryonic stage 11, RNA in situ)
- Prx5: (embryonic stage 11, RNA in situ); (embryonic stage 12, RNA in situ)
- CG14805: (embryonic stage 12, RNA in situ); (embryonic stage 11, RNA in situ)
- CG7215: (embryonic stage 11, RNA in situ); (embryonic stage 12, RNA in situ)
- Mtch: (embryonic stage 12, RNA in situ); (embryonic stage 11, RNA in situ)
- f-cup: (embryonic stage 12, RNA in situ); (embryonic stage 11, RNA in situ)
- Phb2: (embryonic stage 12, RNA in situ); (embryonic stage 11, RNA in situ)
- CG3663: (embryonic stage 12, RNA in situ); (embryonic stage 11, RNA in situ)
- CG11123: (embryonic stage 12, RNA in situ); (embryonic stage 11, RNA in situ)
- Tep4: (embryonic stage 11, RNA in situ); (embryonic stage 12, RNA in situ)
- Adf1: (embryonic stage 11, RNA in situ); (embryonic stage 12, RNA in situ)
- CG4281: (embryonic stage 11, RNA in situ); (embryonic stage 12, RNA in situ)
- Caf1-55: (embryonic stage 12, RNA in situ); (embryonic stage 11, RNA in situ)
- CG8611: (embryonic stage 11, RNA in situ); (embryonic stage 12, RNA in situ)
- PolQ: (embryonic stage 12, RNA in situ); (embryonic stage 11, RNA in situ)
- CG9799: (embryonic stage 12, RNA in situ); (embryonic stage 11, RNA in situ)
- Agpat4: (embryonic stage 12, RNA in situ); (embryonic stage 11, RNA in situ)
- ben: (embryonic stage 12, RNA in situ); (embryonic stage 11, RNA in situ)
- mRpL24: (embryonic stage 11, RNA in situ); (embryonic stage 12, RNA in situ)
- Lint-O: (embryonic stage 11, RNA in situ); (embryonic stage 12, RNA in situ)
- Hr78: (embryonic stage 11, RNA in situ); (embryonic stage 12, RNA in situ)
- Noa36: (embryonic stage 12, RNA in situ); (embryonic stage 11, RNA in situ)
- CG7841: (embryonic stage 11, RNA in situ); (embryonic stage 12, RNA in situ)
- tst: (embryonic stage 12, RNA in situ); (embryonic stage 11, RNA in situ)
- Sply: (embryonic stage 8, RNA in situ) PMID:15304339; (embryonic stage 7, RNA in situ) PMID:15304339; 1 more
- CG3436: (embryonic stage 11, RNA in situ); (embryonic stage 12, RNA in situ)
- pdm2: (embryonic stage 12, RNA in situ); (embryonic stage 11, RNA in situ)
- Tom70: (embryonic stage 11, RNA in situ); (embryonic stage 12, RNA in situ)
- COX5B: (embryonic stage 12, RNA in situ); (embryonic stage 11, RNA in situ)
- kcc: (embryonic stage 12, RNA in situ) PMID:19828839; (embryonic stage 13, RNA in situ) PMID:19828839
- ry: (embryonic stage 10, RNA in situ) PMID:2612903; (embryonic stage 9, RNA in situ) PMID:2612903
- Cpsf100 (Cleavage and polyadenylation specificity factor 100): (embryonic stage 11, RNA in situ); (embryonic stage 12, RNA in situ)
- Nmd3: (embryonic stage 12, RNA in situ); (embryonic stage 11, RNA in situ)
- HDAC1: (embryonic stage 12, RNA in situ); (embryonic stage 11, RNA in situ)
- crol: (embryonic stage 11, RNA in situ); (embryonic stage 12, RNA in situ)
- Prosalpha4 (Proteasome alpha4 subunit): (embryonic stage 11, RNA in situ); (embryonic stage 12, RNA in situ)
- chk: (embryonic stage 12, RNA in situ); (embryonic stage 11, RNA in situ)
- SC35: (embryonic stage 12, RNA in situ); (embryonic stage 11, RNA in situ)
- Nup93-2: (embryonic stage 12, RNA in situ); (embryonic stage 11, RNA in situ)
- CG13551: (embryonic stage 11, RNA in situ); (embryonic stage 12, RNA in situ)
- alpha-PheRS: (embryonic stage 11, RNA in situ); (embryonic stage 12, RNA in situ)
- tkv: (embryonic stage 16, RNA in situ) PMID:7958946; (embryonic stage 15, RNA in situ) PMID:7958946; 7 more
- Rab5: (embryonic stage 11, RNA in situ); (embryonic stage 12, RNA in situ)
- step: (embryonic stage 11, RNA in situ); (embryonic stage 12, RNA in situ)
- mRpS17: (embryonic stage 12, RNA in situ); (embryonic stage 11, RNA in situ)
- CG2162: (embryonic stage 11, RNA in situ); (embryonic stage 12, RNA in situ)
- Cpsf73: (embryonic stage 12, RNA in situ); (embryonic stage 11, RNA in situ)
- awd: (embryonic stage 12, RNA in situ); (embryonic stage 11, RNA in situ)
- Pdp (Pyruvate dehydrogenase phosphatase): (embryonic stage 12, RNA in situ); (embryonic stage 11, RNA in situ)
- put (punt): (embryonic stage 11, RNA in situ); (embryonic stage 12, RNA in situ)
- CG43367: (embryonic stage 11, RNA in situ); (embryonic stage 12, RNA in situ)
- Pfdn5: (embryonic stage 11, RNA in situ); (embryonic stage 12, RNA in situ)
- GstE7: (embryonic stage 11, RNA in situ); (embryonic stage 12, RNA in situ)
- TER94: (embryonic stage 11, RNA in situ); (embryonic stage 12, RNA in situ)
- shakB: (embryonic stage 12, RNA in situ) PMID:10440730; (embryonic stage 13, RNA in situ) PMID:10440730
- COX7B: (embryonic stage 12, RNA in situ); (embryonic stage 11, RNA in situ)
- CG32428: (embryonic stage 12, RNA in situ); (embryonic stage 11, RNA in situ)
- CenG1A: (embryonic stage 11, RNA in situ); (embryonic stage 12, RNA in situ)
- CG33672: (embryonic stage 12, RNA in situ); (embryonic stage 11, RNA in situ)
- CG7379: (embryonic stage 12, RNA in situ); (embryonic stage 11, RNA in situ)
- CG32625: (embryonic stage 12, RNA in situ); (embryonic stage 11, RNA in situ)
- fkh: (embryonic stage 11, immunohistochemistry) PMID:1969795; (embryonic stage 10, immunohistochemistry) PMID:21698206; 5 more
- CG12608: (embryonic stage 11, RNA in situ); (embryonic stage 12, RNA in situ)
- CycA: (embryonic stage 11, RNA in situ); (embryonic stage 12, RNA in situ)
- Nup62: (embryonic stage 12, RNA in situ); (embryonic stage 11, RNA in situ)
- CG8064: (embryonic stage 11, RNA in situ); (embryonic stage 12, RNA in situ)
- Nap1: (embryonic stage 12, RNA in situ); (embryonic stage 11, RNA in situ)
- Tim9a: (embryonic stage 11, RNA in situ); (embryonic stage 12, RNA in situ)
- CG1146: (embryonic stage 12, RNA in situ); (embryonic stage 11, RNA in situ)
- kri: (embryonic stage 12, RNA in situ); (embryonic stage 11, RNA in situ)
- gcl (germ cell-less): (embryonic stage 11, RNA in situ); (embryonic stage 12, RNA in situ)
- GstD1: (embryonic stage 11, RNA in situ); (embryonic stage 11, RNA in situ) PMID:10646799; 1 more
- CG1416: (embryonic stage 12, RNA in situ); (embryonic stage 11, RNA in situ)
- ttk: (embryonic stage 16, RNA in situ) PMID:2104801; (embryonic stage 14, RNA in situ) PMID:2104801; 16 more
- CCT5: (embryonic stage 11, RNA in situ); (embryonic stage 12, RNA in situ)
- levy: (embryonic stage 12, RNA in situ); (embryonic stage 11, RNA in situ)
- Ns3: (embryonic stage 11, RNA in situ); (embryonic stage 12, RNA in situ)
- IleRS: (embryonic stage 12, RNA in situ); (embryonic stage 11, RNA in situ)
- CG10903: (embryonic stage 12, RNA in situ); (embryonic stage 11, RNA in situ)
- PQBP1: (embryonic stage 12, RNA in situ); (embryonic stage 11, RNA in situ)
- CCT1: (embryonic stage 11, RNA in situ); (embryonic stage 12, RNA in situ)
- CG13185: (embryonic stage 12, RNA in situ); (embryonic stage 11, RNA in situ)
- Pex1: (embryonic stage 12, RNA in situ); (embryonic stage 11, RNA in situ)
- Egfrap: (embryonic stage 11, RNA in situ); (embryonic stage 12, RNA in situ)
- grn: (embryonic stage 12, RNA in situ) PMID:11044401; (embryonic stage 12, RNA in situ) PMID:7559649; 8 more
- Cyp1: (embryonic stage 11, RNA in situ); (embryonic stage 12, RNA in situ)
- Dcp-1: (embryonic stage 12, RNA in situ); (embryonic stage 11, RNA in situ)
- CG15258: (embryonic stage 12, RNA in situ); (embryonic stage 11, RNA in situ)
- hfp: (embryonic stage 12, RNA in situ); (embryonic stage 11, RNA in situ)
- moody: (embryonic stage 11, RNA in situ); (embryonic stage 12, RNA in situ)
- CG16753: (embryonic stage 11, RNA in situ); (embryonic stage 12, RNA in situ)
- CG13126: (embryonic stage 12, RNA in situ); (embryonic stage 11, RNA in situ)
- Pgant5: (embryonic stage 11, RNA in situ) PMID:16251381; (embryonic stage 10, RNA in situ) PMID:16251381; 1 more
- prg: (embryonic stage 12, RNA in situ); (embryonic stage 11, RNA in situ)
- twi: (embryonic stage 7, immunohistochemistry) PMID:3416836; (extended germ band stage, in situ reporter) PMID:1648449; 1 more
- CHOp24 (CHOp24): (embryonic stage 11, RNA in situ); (embryonic stage 12, RNA in situ)
- Desat1: (embryonic stage 11, RNA in situ); (embryonic stage 12, RNA in situ)
- Rbp1: (embryonic stage 11, RNA in situ); (embryonic stage 12, RNA in situ)
- CG6565: (embryonic stage 12, RNA in situ); (embryonic stage 11, RNA in situ)
- schlank: (embryonic stage 12, RNA in situ); (embryonic stage 11, RNA in situ)
- Vha44: (embryonic stage 11, RNA in situ); (embryonic stage 12, RNA in situ)
- Lapsyn: (embryonic stage 9, RNA in situ) PMID:21422168; (embryonic stage 14, RNA in situ) PMID:21422168; 5 more
- ATPsynG: (embryonic stage 11, RNA in situ); (embryonic stage 12, RNA in situ)
- Atg1: (embryonic stage 12, RNA in situ); (embryonic stage 11, RNA in situ)
- Arp5: (embryonic stage 11, RNA in situ); (embryonic stage 12, RNA in situ)
- Sarm: (embryonic stage 11, RNA in situ); (embryonic stage 12, RNA in situ)
- Vha26: (embryonic stage 11, RNA in situ); (embryonic stage 12, RNA in situ)
- KdelR: (embryonic stage 12, RNA in situ); (embryonic stage 11, RNA in situ)
- Drice: (embryonic stage 11, RNA in situ); (embryonic stage 12, RNA in situ)
- EndoG: (embryonic stage 12, RNA in situ); (embryonic stage 11, RNA in situ)
- CG9667: (embryonic stage 12, RNA in situ); (embryonic stage 11, RNA in situ)
- snRNP-U1-C: (embryonic stage 12, RNA in situ); (embryonic stage 11, RNA in situ)
- CG1074: (embryonic stage 11, RNA in situ); (embryonic stage 12, RNA in situ)
- phu: (embryonic stage 12, RNA in situ); (embryonic stage 11, RNA in situ)
- Sema5c: (embryonic stage 14, RNA in situ) PMID:10704872; (embryonic stage 11, RNA in situ); 2 more
- Cortactin: (embryonic stage 11, RNA in situ); (embryonic stage 12, RNA in situ)
- CaMKII: (embryonic stage 11, RNA in situ) PMID:10403830; (embryonic stage 11, RNA in situ) PMID:8380587; 9 more
- spidey: (embryonic stage 11, RNA in situ); (embryonic stage 12, RNA in situ)
- Cyp12d1-d: (embryonic stage 12, RNA in situ); (embryonic stage 11, RNA in situ)
- kraken: (embryonic stage 12, RNA in situ) PMID:9831651
- CG31917: (embryonic stage 11, RNA in situ); (embryonic stage 12, RNA in situ)
- pdgy: (embryonic stage 11, RNA in situ); (embryonic stage 12, RNA in situ)
- E(z): (embryonic stage 11, RNA in situ); (embryonic stage 12, RNA in situ)
- CG4069: (embryonic stage 12, RNA in situ); (embryonic stage 11, RNA in situ)
- HGTX: (embryonic stage 11, RNA in situ); (embryonic stage 12, RNA in situ)
- PRL-1 (PRL-1 phosphatase): (embryonic stage 13, immunohistochemistry) PMID:23641863; (embryonic stage 13, RNA in situ) PMID:23641863; 5 more

Identifier: FBbt:00000444
Parent terms: is a embryonic/larval midgut primordium; is a anterior endoderm derivative; part of extended germ band embryo
